Organism: Homo sapiens
Source: Enrichr library Rare Diseases AutoRIF Gene Lists
Set type: genes associated with a disease
Resource: https://amp.pharm.mssm.edu/geneshot/

Genes (17):
ALDH4A1 BAD CFTR DDC HIF1A IFNAR1 IFNAR2 ITCH MAL MPI PEPD PRODH SP1 SRI STAT5B TYR VHL

Gene set: Hyperimidodipeptiduria
